# LINC01538

Organism: Homo sapiens
Source: Enrichr library lncHUB lncRNA Co-Expression
Set type: genes whose expression correlates most with the named gene across public RNA-seq samples
Resource: https://amp.pharm.mssm.edu/lnchub/

Genes (100):
- ABCA5 (ATP binding cassette subfamily A member 5)
- ACSS3 (acyl-CoA synthetase short chain family member 3)
- ADAM32 (ADAM metallopeptidase domain 32)
- AP5M1 (adaptor related protein complex 5 subunit mu 1)
- ATP10D (ATPase phospholipid transporting 10D (putative))
- ATP6V0D2 (ATPase H+ transporting V0 subunit d2)
- ATP6V1A (ATPase H+ transporting V1 subunit A)
- CAPS2 (calcyphosine 2)
- CCDC144A (coiled-coil domain containing 144A)
- CCDC68 (coiled-coil domain containing 68)
- CDH7 (cadherin 7)
- CHIC1 (cysteine rich hydrophobic domain 1)
- CLNK (cytokine dependent hematopoietic cell linker)
- CNTNAP5 (contactin associated protein family member 5)
- CR1L (complement C3b/C4b receptor 1 like)
- CUL5 (cullin 5)
- DGKI (diacylglycerol kinase iota)
- ELOA2 (elongin A2)
- ELOA3BP (elongin A3 family member B, pseudogene)
- ELOA3DP (elongin A3 family member D, pseudogene)
- ERCC6L2 (ERCC excision repair 6 like 2)
- ERP27 (endoplasmic reticulum protein 27)
- EXPH5 (exophilin 5)
- FAM24A (family with sequence similarity 24 member A)
- FNIP2 (folliculin interacting protein 2)
- GNAQ (G protein subunit alpha q)
- GPRIN3 (GPRIN family member 3)
- HS6ST3 (heparan sulfate 6-O-sulfotransferase 3)
- IL5 (interleukin 5)
- INPP4B (inositol polyphosphate-4-phosphatase type II B)
- KIAA1328 (KIAA1328)
- KIF21A (kinesin family member 21A)
- LIN7A (lin-7 cell polarity scaffold A)
- LOC107983987 (small integral membrane protein 34B)
- LRFN5 (leucine rich repeat and fibronectin type III domain containing 5)
- LRRC9 (leucine rich repeat containing 9)
- MAN2A1 (mannosidase alpha class 2A member 1)
- MARCHF1 (membrane associated ring-CH-type finger 1)
- MINDY2 (MINDY lysine 48 deubiquitinase 2)
- MOB1B (MOB kinase activator 1B)
- MSH4 (mutS homolog 4)
- MSI2 (musashi RNA binding protein 2)
- NCR3LG1 (natural killer cell cytotoxicity receptor 3 ligand 1)
- NFAT5 (nuclear factor of activated T cells 5)
- OR1B1 (olfactory receptor family 1 subfamily B member 1)
- OR1L4 (olfactory receptor family 1 subfamily L member 4)
- OR1L8 (olfactory receptor family 1 subfamily L member 8)
- OR1N2 (olfactory receptor family 1 subfamily N member 2)
- OXCT1 (3-oxoacid CoA-transferase 1)
- PDE1C (phosphodiesterase 1C)
- PDE4D (phosphodiesterase 4D)
- PICALM (phosphatidylinositol binding clathrin assembly protein)
- PIK3C2A (phosphatidylinositol-4-phosphate 3-kinase catalytic subunit type 2 alpha)
- PIK3C2G (phosphatidylinositol-4-phosphate 3-kinase catalytic subunit type 2 gamma)
- PKIA (cAMP-dependent protein kinase inhibitor alpha)
- PLCL2 (phospholipase C like 2)
- PLCZ1 (phospholipase C zeta 1)
- PPARGC1A (PPARG coactivator 1 alpha)
- PPM1A (protein phosphatase, Mg2+/Mn2+ dependent 1A)
- PPM1L (protein phosphatase, Mg2+/Mn2+ dependent 1L)
- REDIC1 (regulator of DNA class I crossover intermediates 1)
- RNF152 (ring finger protein 152)
- SCAMP1 (secretory carrier membrane protein 1)
- SIM1 (SIM bHLH transcription factor 1)
- SLC16A7 (solute carrier family 16 member 7)
- SLC2A13 (solute carrier family 2 member 13)
- SLC5A3 (solute carrier family 5 member 3)
- SMIM34 (small integral membrane protein 34)
- SNX13 (sorting nexin 13)
- SPACA1 (sperm acrosome associated 1)
- SPMIP2 (sperm microtubule inner protein 2)
- STPG2 (sperm tail PG-rich repeat containing 2)
- STXBP5L (syntaxin binding protein 5L)
- SYT10 (synaptotagmin 10)
- TAS2R13 (taste 2 receptor member 13)
- TAS2R30 (taste 2 receptor member 30)
- TEX12 (testis expressed 12)
- TFCP2L1 (transcription factor CP2 like 1)
- THSD7A (thrombospondin type 1 domain containing 7A)
- TMEM161B (transmembrane protein 161B)
- TMEM33 (transmembrane protein 33)
- TMEM65 (transmembrane protein 65)
- TRIM2 (tripartite motif containing 2)
- TRMT9B (tRNA methyltransferase 9B (putative))
- TSPAN5 (tetraspanin 5)
- UBE2Q2P16 (UBE2Q2 pseudogene 16)
- UNC13C (unc-13 homolog C)
- USF3 (upstream transcription factor family member 3)
- WDR74 (WD repeat domain 74)
- YAF2 (YY1 associated factor 2)
- ZBTB20 (zinc finger and BTB domain containing 20)
- ZDHHC23 (zDHHC palmitoyltransferase 23)
- ZNF208 (zinc finger protein 208)
- ZNF431 (zinc finger protein 431)
- ZNF493 (zinc finger protein 493)
- ZNF676 (zinc finger protein 676)
- ZNF728 (zinc finger protein 728)
- ZNF91 (zinc finger protein 91)
- ZNF99 (zinc finger protein 99)
- ZYG11B (zyg-11 family member B, cell cycle regulator)
